Organism: Drosophila melanogaster
Source: Alliance of Genome Resources curated wild-type expression

Genes expressed here (2):
- ab (abrupt): (embryonic stage 16, in situ reporter) PMID:7884047; (embryonic stage 15, in situ reporter) PMID:7884047
- tup (tailup): (embryonic stage 15, RNA in situ); (embryonic stage 13, RNA in situ); 2 more

Structure: embryonic proventricular ganglion
Extended ganglion of the embryonic stomatogastric nervous system. Five to ten neurons are scattered along the axon bundle that extends from the paraesophageal ganglion and that by late embryogenesis grows further posteriorly onto the proventriculus.
Identifier: FBbt:00005671
Synonyms: embryonic ventricular ganglion
Parent terms: is a proventricular ganglion; is a anterior ectoderm derivative; part of embryonic stomatogastric nervous system
